Organism: Homo sapiens
Source: Gene Ontology annotations
Aspect: cellular component
Evidence codes: IBA biological aspect of ancestor; IDA direct assay; IEA electronic annotation; IPI physical interaction

Genes annotated directly (4):
- IL12B (interleukin 12B): part of, IPI PMID:12023369
- IL23R: part of, IDA PMID:12023369; IPI PMID:12023369; IBA
- IL23A (interleukin 23 subunit alpha): part of, IPI PMID:12023369
- IL12RB1: part of, IDA PMID:12023369; IPI PMID:12023369; IEA

GO term: interleukin-23 receptor complex
A protein complex that binds interleukin-23 and that consists of, at a minimum, a dimeric interleukin and its two receptor subunits as well as optional additional kinase subunits.
Identifier: GO:0072536
Synonyms: IL-23 receptor complex
Parent terms: is a plasma membrane signaling receptor complex
